GO term: regulatory ncRNA-mediated heterochromatin formation
Species: Xenopus tropicalis
Database: Gene Ontology annotations
Description: A heterochromatin formation-based gene silencing process mediated by a regulatory non-coding RNA molecule that occur before the beginning of trancription.
Identifier: GO:0031048
Synonyms: ncRNA-mediated heterochromatin formation; RNA interference-like chromatin silencing; RNA-dependent heterochromatin formation; RNA-mediated chromatin silencing; RNA-mediated transcriptional silencing; RNAi-directed chromatin silencing
Parent terms: is a regulatory ncRNA-mediated gene silencing; is a heterochromatin formation
Child terms with annotated genes: piRNA-mediated heterochromatin formation (2)
Aspect: biological process
Evidence codes: IBA biological aspect of ancestor

Genes annotated directly: involved in, IBA (5):
arb2a fam172b nrde2 znfx1 znfx1.2

Further genes annotated to more specific terms (2):
- piwil2 (piwi-like RNA-mediated gene silencing 2)
- tdrd5 (tudor domain containing 5)
